fibroma
Caenorhabditis elegans, Alliance of Genome Resources disease annotations

A connective tissue benign neoplasm composed of fibrous or connective tissues that derives from mesenchymal tissue.

Identifier: DOID:0050871
Synonyms: fibromas; fibromatoses; fibromatosis; Fibromyxoma; fibromyxomas; myxofibroma
Parent terms: is a connective tissue benign neoplasm; is a Fibrous Tissue Neoplasms
Child terms with annotated genes: uterine fibroid (9); Aggressive Fibromatosis (1)
Evidence codes: IEA electronic annotation

Associated genes (4):
- brf-1 (B-related factor 1): implicated via orthology, IEA based on Brf1 (Rno)
- srp-2 (Serpin domain-containing protein): implicated via orthology, IEA based on SERPINE1 (Hsa)
- srp-8 (Serpin domain-containing protein): implicated via orthology, IEA based on SERPINE1 (Hsa)
- ver-1 (Protein ver-1): implicated via orthology, IEA based on PDGFRA (Hsa)

Further genes annotated to more specific terms (10):
adah-1, apr-1, rig-5, let-2, gst-10, unc-82, emb-9, dapk-1, gst-23, ced-9
